PTK2B (protein tyrosine kinase 2 beta)
Homo sapiens, KEA3, PhosphoNetworks.rawKSI library

Content: substrates found on protein microarrays (PhosphoNetworks)

Substrates (296):
ACAP2, ACOX1, AGGF1, AK1, AK2, AKT3, ANKS1A, ANXA2, AQP4-AS1, ARAP1, ARHGDIB, ARID3A, ARID3B, ASAP2, ASAP3, ASPSCR1, ATF6, BCL3, BCOR, BFAR, C19orf25, CARHSP1, CBFA2T3, CBL, CBX1,
CC2D1A, CCDC25, CCDC40, CCDC97, CCNQ, CD99L2, CHGB, CHMP3, CIAO1, CITED1, CKM, CLK3, CPTP, CRIP1, CRIP2, CRK, CSDC2, CSDE1, CSRP1, CSRP2, CSRP3, CSTF2T, CTBP1, CTTN, DDX39A,
DDX4, DDX42, DDX50, DFFB, DNAJB2, DOK1, DUT, EEF1B2, EIF2S1, EIF4A2, EIF4A3, EIF4B, EIF4H, ERCC6L, ETF1, ETS1, ETV4, ETV7, EXOSC1, EXOSC3, EXOSC5, EXOSC7, FBP1, FGR, FHL1,
FHL2, FIP1L1, FOXN3, GAPDH, GATA3, GCLC, GDI2, GPBP1, GRHPR, HAGH, HCLS1, HHAT, HK1, HLCS, HNRNPK, HPCA, HPCAL1, HSPA2, IL17B, IRF3, IRF5, IRF6, KCNIP1, KCNIP2, KCNIP4,
KGD4, KHDC4, KHDRBS2, KIZ, LARP7, LAS1L, LIG1, LINC00471, LRRFIP1, LUZP1, LYPLAL1, LZTFL1, MAGEA4, MAGEA6, MAGEB6, MAGED1, MAP2K2, MAPK12, MAX, MBNL3, MDM2, MDM4, MEIS2, MEOX1, METTL3,
MIS18BP1, MRPL10, MRPL55, MTA1, MTCP1, MYRF, NANOS1, NAP1L1, NAP1L5, NASP, NCALD, NCBP2, NCOA2, NCS1, NECAB1, NEUROD1, NFATC4, NIPBL, NMRAL1, NOC2L, NRBF2, NRIP2, NRIP3, NUDC, NUDCD3,
NUDT21, NUDT3, NUP133, NUP35, ODC1, PAGE4, PAXBP1, PCBP2, PDCD5, PDLIM5, PFKM, PGAM2, PIR, PKM, PLG, POLD4, POLR1C, POP7, POU6F1, PPIE, PPIH, PPP1R13L, PPP5C, PQBP1, PRDM10,
PRDX1, PRKAR1A, PSMA6, PSMC3, PSPC1, PTPMT1, R3HDM2, RAB14, RAB5B, RAD23B, RAD51, RBFOX2, RBM12, RBM17, RBM38, RBM46, RECQL, RGCC, RIPK3, RNASEH2C, RNF114, RNF141, RPA1, RPA2, RPL13,
RUFY3, RUNX1T1, RUVBL1, RUVBL2, RXRG, S100A11, SAFB2, SAP30BP, SARS1, SART3, SF3B1, SF3B4, SLC4A1AP, SMARCC1, SMARCC2, SMC3, SMPX, SNAI1, SNRNP70, SNUPN, SOCS4, SOD1, SP100, SPEG, SRA1,
SRRM3, SRSF1, SRSF4, SRXN1, SSBP3, SSBP4, SSX2, STIP1, STON1, STUB1, SUMO4, TAGLN2, TBC1D10B, TBX20, TCEAL1, TCEAL6, TDP2, TEAD3, TERF2IP, TFAP2C, TGFB1I1, THUMPD1, TIA1, TK1, TMSB4XP8,
TPI1, TRIM24, TRIM26, TRIM28, TRIP10, TRIR, TSC22D4, TTF2, TXN, UBB, UBE2A, UBE2B, UBE2C, UBE2K, UBE2V1, UBE2V2, UBTD2, UBXN1, UROS, UTP18, VAMP3, VHL, WWTR1, XPA, XRCC1,
XRCC4, YWHAH, ZC3H7A, ZCCHC14, ZCCHC8, ZHX1, ZHX3, ZMYM3, ZMYM5, ZNF207, ZNF280D, ZNF3, ZNF397, ZNF428, ZNF45, ZNF606, ZNF784, ZNF81, ZSCAN18, ZSCAN20, ZYX
